Organism: Mus musculus
Source: miEAA, miRTarBase mature

microRNAs (14):
- mmu-miR-466e-5p
- mmu-miR-466a-5p
- mmu-miR-466k
- mmu-miR-466o-3p
- mmu-miR-466l-5p
- mmu-miR-500-3p
- mmu-miR-466i-5p
- mmu-miR-466n-3p
- mmu-miR-1187
- mmu-miR-466p-5p
- mmu-miR-466q
- mmu-miR-466m-3p
- mmu-miR-466d-5p
- mmu-miR-501-3p

microRNA set: Slc39a14
